RNA polymerase II general transcription initiation factor binding
Canis lupus familiaris, Gene Ontology annotations

Binding to a basal RNA polymerase II transcription factor, any of the factors involved in formation of the preinitiation complex (PIC) by RNA polymerase II and defined as a basal or general transcription factor.

Identifier: GO:0001091
Synonyms: RNA polymerase II basal transcription factor binding
Parent terms: is a RNA polymerase II complex binding; is a general transcription initiation factor binding
Child terms with annotated genes: TFIIB-class transcription factor binding (3); TFIID-class transcription factor complex binding (7); TFIIF-class transcription factor complex binding (1); TFIIH-class transcription factor complex binding (2)
Aspect: molecular function
Evidence codes: IEA electronic annotation

Genes annotated directly: enables, IEA (4):
DRAP1, GTF2A1, GTF2F1, TBP

Further genes annotated to more specific terms (11):
- AHR (aryl hydrocarbon receptor)
- ERCC4 (ERCC excision repair 4, endonuclease catalytic subunit)
- ESR1 (estrogen receptor 1)
- FBL (fibrillarin)
- GTF2E2 (general transcription factor IIE subunit 2)
- NOP58 (NOP58 ribonucleoprotein)
- RUVBL1 (RuvB like AAA ATPase 1)
- RUVBL2 (RuvB like AAA ATPase 2)
- TAF7 (TATA-box binding protein associated factor 7)
- TCF4 (transcription factor 4)
- ZNHIT6 (zinc finger HIT-type containing 6)
